positive regulation of cardiac muscle contraction
Homo sapiens, Gene Ontology annotations

Any process that increases the frequency, rate or extent of cardiac muscle contraction.

Identifier: GO:0060452
Parent terms: is a positive regulation of heart contraction; is a positive regulation of striated muscle contraction; is a regulation of cardiac muscle contraction
Regulates: positively regulates cardiac muscle contraction
Aspect: biological process
Evidence codes: IEA electronic annotation; IMP mutant phenotype; ISS sequence or structural similarity

Genes annotated directly (9):
- CHGA (chromogranin A): involved in, ISS
- KCNQ1 (potassium voltage-gated channel subfamily Q member 1): involved in, IMP PMID:19646991
- NPPA (natriuretic peptide A): involved in, IMP PMID:19646991
- ACE2 (angiotensin converting enzyme 2): involved in, IEA
- RGS2 (regulator of G protein signaling 2): involved in, ISS; IEA
- HSP90AA1 (heat shock protein 90 alpha family class A member 1): involved in, IEA
- UCN (urocortin): involved in, IEA
- ADRA1A (adrenoceptor alpha 1A): involved in, ISS
- MIR1-1 (microRNA 1-1): involved in, ISS
